Organism: Homo sapiens
Source: Harmonizome dataset InterPro Predicted Protein Domain Annotations
Set type: protein domain
Association: protein-protein domain associations by sequence similarity to domain signatures
Measurement: association by computational motif search

Genes (47):
- AR (androgen receptor)
- ESR1 (estrogen receptor 1)
- ESR2 (estrogen receptor 2)
- ESRRA (estrogen related receptor alpha)
- ESRRB (estrogen related receptor beta)
- ESRRG (estrogen related receptor gamma)
- HNF4A (hepatocyte nuclear factor 4 alpha)
- HNF4G (hepatocyte nuclear factor 4 gamma)
- NR0B1 (nuclear receptor subfamily 0 group B member 1)
- NR0B2 (nuclear receptor subfamily 0 group B member 2)
- NR1D1 (nuclear receptor subfamily 1 group D member 1)
- NR1D2 (nuclear receptor subfamily 1 group D member 2)
- NR1H2 (nuclear receptor subfamily 1 group H member 2)
- NR1H3 (nuclear receptor subfamily 1 group H member 3)
- NR1H4 (nuclear receptor subfamily 1 group H member 4)
- NR1I2 (nuclear receptor subfamily 1 group I member 2)
- NR1I3 (nuclear receptor subfamily 1 group I member 3)
- NR2C1 (nuclear receptor subfamily 2 group C member 1)
- NR2C2 (nuclear receptor subfamily 2 group C member 2)
- NR2E1 (nuclear receptor subfamily 2 group E member 1)
- NR2E3 (nuclear receptor subfamily 2 group E member 3)
- NR2F1 (nuclear receptor subfamily 2 group F member 1)
- NR2F2 (nuclear receptor subfamily 2 group F member 2)
- NR2F6 (nuclear receptor subfamily 2 group F member 6)
- NR3C1 (nuclear receptor subfamily 3 group C member 1)
- NR3C2 (nuclear receptor subfamily 3 group C member 2)
- NR4A1 (nuclear receptor subfamily 4 group A member 1)
- NR4A2 (nuclear receptor subfamily 4 group A member 2)
- NR4A3 (nuclear receptor subfamily 4 group A member 3)
- NR5A1 (nuclear receptor subfamily 5 group A member 1)
- NR5A2 (nuclear receptor subfamily 5 group A member 2)
- NR6A1 (nuclear receptor subfamily 6 group A member 1)
- PGR (progesterone receptor)
- PPARA (peroxisome proliferator activated receptor alpha)
- PPARD (peroxisome proliferator activated receptor delta)
- PPARG (peroxisome proliferator activated receptor gamma)
- RARA (retinoic acid receptor alpha)
- RARB (retinoic acid receptor beta)
- RARG (retinoic acid receptor gamma)
- RORA (RAR related orphan receptor A)
- RORC (RAR related orphan receptor C)
- RXRA (retinoid X receptor alpha)
- RXRB (retinoid X receptor beta)
- RXRG (retinoid X receptor gamma)
- THRA (thyroid hormone receptor alpha)
- THRB (thyroid hormone receptor beta)
- VDR (vitamin D receptor)

Gene list: Nuclear hormone receptor, ligand-binding, core
Link: https://www.ebi.ac.uk/interpro/entry/IPR000536
